Organism: Rattus norvegicus
Source: Rat Genome Database disease ontology annotations
Evidence codes: ISO sequence orthology

Genes annotated directly (1):
- Kcne2 (potassium voltage-gated channel subfamily E regulatory subunit 2): ISO from CTD; ISO from OMIM; ISO from ClinVar PMID:28492532

Disease: long QT syndrome 6
A long QT interval syndrome that has material basis in dominant inheritance of mutation in the KCNE2 gene on chromosome 21q22.11.
Identifier: DOID:0110648
Synonyms: LQT6
Parent terms: is a autosomal dominant disease; is a digenic disease; is a long QT syndrome
